# ABplppaa

Organism: Caenorhabditis elegans
Source: Alliance of Genome Resources curated wild-type expression

embryonic cell

Genes expressed here (4):
- egl-18 (Putative transcription factor egl-18): (Nematoda Life Stage, in situ reporter) PMID:11532911
- elt-6 (Transcription factor elt-6): (Nematoda Life Stage, in situ reporter) PMID:11532911
- hlh-2 (Helix-loop-helix protein hlh-2): (Nematoda Life Stage, immunohistochemistry) PMID:9187144
- ten-1 (EGF-like domain-containing protein;Teneurin-1;Tox-GHH domain-containing protein): (Nematoda Life Stage, in situ reporter) PMID:15936327

Identifier: WBbt:0006170
Parent terms: is a embryonic cell
